SKIL (Homo sapiens): relations recorded in MSigDB transcription factor motif sets

SKIL has its expression controlled by AR; GATA1; GATA6; LEF1; MSX1; MYOD1; NR3C1; PAX2; PAX4; PGR; PITX2; POU1F1; POU2F1; POU6F1; SMAD3; TCF3.